# severe congenital neutropenia 5

Organism: Rattus norvegicus
Source: Rat Genome Database disease ontology annotations
Evidence codes: ISO sequence orthology

A severe congenital neutropenia characterized by neutropenia and neutrophil dysfunction, a lack of response to G-CSF, life-threatening infections, bone marrow fibrosis, and renal extramedullary hematopoiesis that has material basis in homozygous or compound heterozygous mutation in the VPS45 gene on chromosome 1q21.2.

Genes annotated directly (1):
- Vps45 (vacuolar protein sorting 45 homolog): ISO from OMIM; ISO from ClinVar PMID:17576681

Identifier: DOID:0112132
Synonyms: congenital neutropenia-bone marrow fibrosis-nephromegaly syndrome; congenital neutropenia-myelofibrosis-nephromegaly syndrome; SCN5; severe congenital neutropenia 5, autosomal recessive; VPS45 deficiency
Parent terms: is a severe congenital neutropenia; is a autosomal recessive disease
